anethole
Homo sapiens, Harmonizome dataset CTD Gene-Chemical Interactions

Link: http://ctdbase.org/detail.go?type=chem&acc=C006578
Set type: chemical
Association: gene-chemical associations by manual literature curation
Measurement: association by literature curation

Genes (17):
AKT1 ESR1 GGT1 GSTA2 IKBKB IL2 MAP2K1 MAPK1 MAPK3 MAPK8 MMP2 MMP9 NFKB1 NFKBIA PARP1 RELA TNF
